GO0070257 positive regulation of mucus secretion
Mus musculus, miEAA, miRWalk GO mature

microRNAs (3):
mmu-miR-143-3p mmu-miR-145a-5p mmu-miR-324-3p
